# hspd1

Organism: Homo sapiens
Source: Harmonizome dataset GeneRIF Biological Term Annotations
Set type: biological term
Association: gene-biological term associations from literature-supported statements describing functions of genes
Measurement: association by literature curation

heat shock 60kDa protein 1 (chaperonin). This gene encodes a member of the chaperonin family. The encoded mitochondrial protein may function as a signaling molecule in the innate immune system. This protein is essential for the folding and assembly of newly imported proteins in the mitochondria. This gene is adjacent to a related family member and the region between the 2 genes functions as a bidirectional promoter. Several pseudogenes have been associated with this gene. Two transcript variants encoding the same protein have been identified for this gene. Mutations associated with this gene cause autosomal recessive spastic paraplegia 13. [provided by RefSeq, Jun 2010] (NCBI Entrez Gene Database, 3329)

Genes (2):
HSPD1 PKM
